fibroblast growth factor receptor binding
Mus musculus, Gene Ontology annotations

Binding to a fibroblast growth factor receptor (FGFR).

Identifier: GO:0005104
Synonyms: FGF receptor binding; FGFR binding
Parent terms: is a growth factor receptor binding
Child terms with annotated genes: type 1 fibroblast growth factor receptor binding (6); type 2 fibroblast growth factor receptor binding (5)
Aspect: molecular function
Evidence codes: IBA biological aspect of ancestor; IEA electronic annotation; IPI physical interaction; ISO sequence orthology; ISS sequence or structural similarity; TAS traceable author statement

Genes annotated directly (13):
- Fgf1 (fibroblast growth factor 1): enables, ISO; ISS; IBA; IEA
- Fgf10 (fibroblast growth factor 10): enables, IEA; ISO
- Fgf15 (fibroblast growth factor 15): enables, IEA; ISO; IBA
- Fgf16 (fibroblast growth factor 16): enables, ISO; IBA
- Fgf18 (fibroblast growth factor 18): enables, TAS PMID:11937493
- Fgf21 (fibroblast growth factor 21): enables, IEA; IBA
- Fgf23 (fibroblast growth factor 23): enables, IPI with Kl (has input Kl) PMID:16436388; IPI with Fgfr1 (has input Fgfr1) PMID:16436388
- Fgf9 (fibroblast growth factor 9): enables, IBA; ISO
- Flrt1 (fibronectin leucine rich transmembrane protein 1): enables, IPI with Fgfr1 PMID:16872596
- Flrt2 (fibronectin leucine rich transmembrane protein 2): enables, IPI with Fgfr1 PMID:16872596; IEA
- Flrt3 (fibronectin leucine rich transmembrane protein 3): enables, IPI with Fgfr1 PMID:16872596; IEA
- Kl (klotho): enables, IPI with Fgfr1 PMID:17086194; IBA
- Klb (klotho beta): enables, IEA; ISO

Genes annotated directly: enables, ISO; IBA; IEA (5):
- Fgf2 (fibroblast growth factor 2)
- Fgf20 (fibroblast growth factor 20)
- Fgf5 (fibroblast growth factor 5)
- Frs2 (fibroblast growth factor receptor substrate 2)
- Frs3 (fibroblast growth factor receptor substrate 3)

Genes annotated directly: enables, IBA (4):
- Fgf22 (fibroblast growth factor 22)
- Fgf3 (fibroblast growth factor 3)
- Fgf4 (fibroblast growth factor 4)
- Fgf6 (fibroblast growth factor 6)

Shown not to apply (2):
- Fgf12 (fibroblast growth factor 12): enables, ISO
- Fgf14 (fibroblast growth factor 14): enables, ISO

Further genes annotated to more specific terms (5):
Fgf17, Fgf7, Fgf8, Nptn, Nrxn1
